Gene set: Human rhinovirus A100 1D
Species: Homo sapiens
Database: Enrichr library Virus-Host PPI P-HIPSTer 2020
Set type: human proteins that interact, or are predicted to interact, with a virus or viral protein
Resource: http://phipster.org/

Genes (38):
- ICAM1 (intercellular adhesion molecule 1)
- SFN (stratifin)
- TUBB (tubulin beta class I)
- GRB2 (growth factor receptor bound protein 2)
- LILRB1 (leukocyte immunoglobulin like receptor B1)
- YWHAE (tyrosine 3-monooxygenase/tryptophan 5-monooxygenase activation protein epsilon)
- APP (amyloid beta precursor protein)
- CD8A (CD8 subunit alpha)
- FN1 (fibronectin 1)
- VCP (valosin containing protein)
- SQSTM1 (sequestosome 1)
- CDK2 (cyclin dependent kinase 2)
- VCAM1 (vascular cell adhesion molecule 1)
- SUMO1 (small ubiquitin like modifier 1)
- GSK3B (glycogen synthase kinase 3 beta)
- YWHAG (tyrosine 3-monooxygenase/tryptophan 5-monooxygenase activation protein gamma)
- STAT3 (signal transducer and activator of transcription 3)
- YWHAZ (tyrosine 3-monooxygenase/tryptophan 5-monooxygenase activation protein zeta)
- NPM1 (nucleophosmin 1)
- ELAVL1 (ELAV like RNA binding protein 1)
- PFAS (phosphoribosylformylglycinamidine synthase)
- CSNK2A1 (casein kinase 2 alpha 1)
- UBC (ubiquitin C)
- EZR (ezrin)
- YWHAB (tyrosine 3-monooxygenase/tryptophan 5-monooxygenase activation protein beta)
- BAG3 (BAG cochaperone 3)
- STAT1 (signal transducer and activator of transcription 1)
- YWHAH (tyrosine 3-monooxygenase/tryptophan 5-monooxygenase activation protein eta)
- YWHAQ (tyrosine 3-monooxygenase/tryptophan 5-monooxygenase activation protein theta)
- EP300 (EP300 lysine acetyltransferase)
- SRC (SRC proto-oncogene, non-receptor tyrosine kinase)
- BRCA1 (BRCA1 DNA repair associated)
- SIRT1 (sirtuin 1)
- SRPK2 (SRSF protein kinase 2)
- ATM (ATM serine/threonine kinase)
- TRIB3 (tribbles pseudokinase 3)
- VARS1 (valyl-tRNA synthetase 1)
- SUMO2 (small ubiquitin like modifier 2)
